# acetoacetate-CoA ligase activity

Organism: Sus scrofa
Source: Gene Ontology annotations
Aspect: molecular function
Evidence codes: IBA biological aspect of ancestor; IEA electronic annotation

Catalysis of the reaction: acetoacetate + ATP + CoA = acetoacetyl-CoA + AMP + diphosphate + H+.

Genes annotated directly (1):
- AACS (acetoacetyl-CoA synthetase): enables, IEA; IBA

Identifier: GO:0030729
Synonyms: acetoacetyl-CoA synthetase activity
Parent terms: is a CoA-ligase activity
